Organism: Homo sapiens
Source: Enrichr library Rummagene signatures
Set type: gene sets mined from supplementary tables of open-access papers
Resource: https://rummagene.com/

Labelled down (50):
ACSL4, ADGRG2, ADH1A, ADH1B, ADH1C, AKAP4, ANGPTL2, ATG12, BAG2, BMP4, CALM1, CAPN2, CASP3, CDK6, CDKN2A, CDKN2B, CTSE, CXCL14, CYBB, CYP7A1, DIO2, DPP4, EFNB2, EMB, GABRA6,
GJA1, HAS2, HSF1, HSPA1A, IGF1, IL2RA, KLF5, LECT2, MAFA, MMP7, MYF5, NPPC, NPY1R, OSTN, PEX3, RGS4, SCGB2A1, SCGB2A2, SLC2A2, SPRY2, STAT1, TIMP3, TMEM69, TNFSF10, TOMM20

Gene list: PMC5289111-peerj-05-2831-s003.xlsx-Down gene-Unnamed 0
Study: PMC5289111
